GO term: pigment biosynthetic process
Species: Aspergillus nidulans FGSC A4
Database: Gene Ontology annotations
Description: The chemical reactions and pathways resulting in the formation of a pigment, any general or particular coloring matter in living organisms, e.g. melanin.
Identifier: GO:0046148
Synonyms: pigment anabolism; pigment biosynthesis; pigment formation; pigment synthesis
Parent terms: is a pigment metabolic process
Child terms with annotated genes: heme biosynthetic process (10); melanin biosynthetic process (1)
Aspect: biological process
Evidence codes: IEA electronic annotation; IMP mutant phenotype

Genes annotated directly (4):
- ANIA_07902 (protein dbaH): acts upstream of or within, IMP PMID:23001671
- ivoA (uncharacterized protein): acts upstream of or within, IMP PMID:4134662
- wA: involved in, IEA | acts upstream of or within, IMP PMID:1465094
- wetA (developmental regulatory protein WetA): acts upstream of or within, IMP PMID:2088177

Further genes annotated to more specific terms (11):
- ANIA_00121 (hydroxymethylbilane synthase hemC)
- ANIA_01403 (porphobilinogen synthase HEM2)
- ANIA_02733 (uroporphyrinogen decarboxylase HEM12)
- ANIA_04774 (uroporphyrinogen-III C-methyltransferase)
- ANIA_06710 (bifunctional precorrin-2 dehydrogenase/sirohydrochlorin ferrochelatase MET8)
- ANIA_07752 (ferrochelatase HEM15)
- ayg1 (heptaketide hydrolyase ayg1)
- cox10 (protoheme IX farnesyltransferase)
- cox15 (cytochrome c oxidase assembly protein cox15)
- hem13 (coproporphyrinogen oxidase)
- hemA (5-aminolevulinic acid synthase HemA)
